Transcription factor: RFX1 (regulatory factor X1)
Species: Homo sapiens
Database: ChEA3 tissue library, pancreas
Content: genes co-expressed with the factor in samples of this tissue

Co-expressed genes (300):
REXO1, POLRMT, PRR12, BTBD2, MAP3K11, WDR24, CSNK1G2, CASKIN2, PTPN23, KMT2B, CARD10, MED25, ATG2A, CLCN7, HGS, SF3A2, PACS2, ATP13A1, ZNF213, DGKQ, MED16, CAPN10, FAAP100, FZR1, TBC1D10B,
BCAR1, WDR81, SBF1, SCAMP4, LMF2, PGAP6, BRAT1, MNT, CTBP1, ZDHHC8, TRABD, SIX5, MAP2K7, ABHD17A, CACTIN, MIER2, CAPN15, TNRC18, RNPEPL1, MED15, HSF1, XAB2, NUMA1, PFKL, TRMT2A,
CIC, PIGQ, FBRS, LRRC14, BRF1, PIP5K1C, NCOR2, PLXNB2, SCRIB, DDX51, FBXL19, STK11, DGKZ, PLEKHH3, INPP5E, INTS1, E4F1, ANAPC2, DENND4B, RFNG, MBD3, NDOR1, TEPSIN, ZNF282, NCKAP5L,
ZNF865, BICRA, ZNF335, UBALD1, DCAF15, TECPR1, ARHGAP39, RAB40C, LRFN4, ATXN2L, CTDSP1, RNF31, SBNO2, OGFR, AGAP3, EML3, ZNF205, TSC2, ZNF316, ZMIZ2, TMEM259, DHX34, ZNF444, RHOT2, SCAF1,
FLYWCH1, CCDC9, GRK2, MAP1S, EVI5L, TRAPPC14, TRIM11, MAU2, ZGPAT, AXIN1, SNAPC4, LRSAM1, PHRF1, INPPL1, LZTS2, SLC26A1, HDAC10, FASTK, TRIOBP, ZC3H3, DVL1, MTA1, UCKL1, STK25, FKBP8,
EME2, ZBTB7B, SIRT6, DMWD, NAA60, TSNARE1, DOCK6, PPIL2, RAVER1, SIRT7, DUS1L, CEP170B, ATN1, RABEP2, PITPNM1, SAMD1, OSBPL5, GSDMD, SPPL2B, MIGA2, SPATA20, FBRSL1, ZBTB7A, LIME1, SRC,
CC2D1A, RP11-1212A22.1, NEURL4, PKD1P6, TUBGCP6, NELFA, INTS11, ZFTRAF1, SAMD10, PNPLA6, C1orf159, SH2B1, NFKB2, TNK2, MARK2, RAB43, ERF, ZNF513, LZTR1, CRTC1, SHARPIN, PNPLA2, CHERP, OTUD5, MLLT1,
AP5Z1, ARHGAP27, FBXW5, SSH3, AP2A1, NELFB, ZNF653, RAI1, ZNF579, SIN3B, ALDH16A1, TAOK2, ZNF574, MGRN1, ARHGEF16, KLHL17, SELENOO, ZNF646, ZNF598, RARA, ABCA2, MIB2, PPP1R12C, AP3D1, PLD2,
ADAT3, TYK2, ZNF276, ABCC10, LRRC56, APBA3, SH3GLB2, RHBDF2, SMARCC2, TOP3B, SIPA1, PKD1P1, DNM2, FBXO46, LIPE, PWWP2B, POLM, NCLN, ATP13A2, ZNF707, EGLN2, NPEPL1, NRBP2, MROH1, ZYX,
PKD1, ARHGEF1, DPP9, MINK1, PCED1A, CYBC1, CEP131, FHIP2B, MED24, STRN4, ALG12, STXBP2, FBXL8, EHMT2, HDAC7, AKAP17A, ABTB1, XYLT2, SIGIRR, MVP, SLC75A1, PML, NR1H2, GDPD5, COQ8B,
FHIP1B, TBC1D17, FBXL6, SPNS1, GNA11, TSC22D4, PIDD1, EDC4, ANKRD11, FBF1, TCIRG1, USP20, STK11IP, ARFGAP1, RP4-583P15.15, DGAT1, PRR5, WDR90, ZNF219, ANO8, SYMPK, FHOD1, SLC2A4RG, SLC12A9, EVPL,
NLRX1, MYO9B, CABIN1, PLXNA3, FRS3, EPN1, SPRN, XRCC3, ELMO3, CORO1B, TEKTIP1, GHDC, HEXD, RAB11FIP3, TMUB2, CACNB3, TAF1C, PKP3, MAPK8IP3, SLC39A13, RHBDF1, SPSB3, IL17RC, SGSH, KLHL26
